# GOMF_3_ALPHA_HYDROXYSTEROID_3_DEHYDROGENASE_NAD_P_PLUS_ACTIVITY

Organism: Homo sapiens
Source: MSigDB 2026.2.Hs, GO molecular function

3-alpha-hydroxysteroid 3-dehydrogenase [NAD(P)+] activity

Members (5):
AKR1C1, DHRS7, AKR1C4, AKR1C2, AKR1C3

Exact source: GO:0140169
